MP_ABNORMAL_TIDAL_VOLUME
Mus musculus, MSigDB 2026.2.Mm, Mammalian Phenotype Ontology

anomaly in the volume of air inspired or expired during each normal respiratory cycle

Exact source: MP:0002313

Members (24):
Ache, Adamts7, C9orf72, Cdh26, Chrnb2, Cisd2, Col6a1, Drd2, Egln1, Eya3, Gpank1, Hif1an, Hopx, Ighmbp2, Kl, Nadsyn1, Nipal3, Nos1, Nudt19, Phox2a, Pitx3, Plcb2, Pnck, Zscan10
